# cell junction

Organism: Gallus gallus
Source: Gene Ontology annotations
Aspect: cellular component
Further genes annotated only to more specific terms: 1278
Evidence codes: IBA biological aspect of ancestor; IDA direct assay; IEA electronic annotation; ISS sequence or structural similarity

A cellular component that forms a specialized region of connection between two or more cells, or between a cell and the extracellular matrix, or between two membrane-bound components of a cell, such as flagella.

Genes annotated directly (6):
- CTTN (cortactin): located in, ISS
- FER (fer (fps/fes related) tyrosine kinase): colocalizes with, IEA
- GJA1 (gap junction protein alpha 1): located in, IEA; ISS
- OCLN (occludin): located in, IDA (part of liver) PMID:9647647
- SRC (SRC proto-oncogene, non-receptor tyrosine kinase): located in, IEA; ISS
- TENM2 (teneurin transmembrane protein 2): located in, IDA PMID:12361962

Genes annotated directly: located in, IEA (104):
- BVES (blood vessel epicardial substance)
- JUP (junction plakoglobin)
- PLEKHA7 (pleckstrin homology domain containing A7)
- MYO7B (myosin VIIB)
- PCDH1 (protocadherin 1)
- AFDN (afadin, adherens junction formation factor)
- CHRNB4 (cholinergic receptor nicotinic beta 4 subunit)
- EPHA2 (EPH receptor A2)
- MICALL1 (MICAL like 1)
- TBC1D24 (TBC1 domain family member 24)
- MAGI1 (membrane associated guanylate kinase, WW and PDZ domain containing 1)
- PAK4 (p21 (RAC1) activated kinase 4)
- EGFR (epidermal growth factor receptor)
- BMPR2 (bone morphogenetic protein receptor type 2)
- RGS19 (regulator of G-protein signaling 19)
- MAGI3 (membrane associated guanylate kinase, WW and PDZ domain containing 3)
- CLCA2 (chloride channel accessory 2)
- GID8 (GID complex subunit 8)
- CGNL1 (cingulin like 1)
- MPP5 (membrane palmitoylated protein 5)
- PKP3 (plakophilin 3)
- LAMA1 (laminin subunit alpha 1)
- XIRP1 (xin actin binding repeat containing 1)
- CDH1 (cadherin 1)
- MPP7 (membrane palmitoylated protein 7)
- APC (APC, WNT signaling pathway regulator)
- A0A8V0YZ36
- CDH6 (cadherin 6)
- STRN (striatin)
- MYO10L (myosin-X-like)
- TBC1D2 (TBC1 domain family member 2)
- CDH5 (cadherin 5)
- CPNE3 (copine 3)
- TJP1 (tight junction protein 1)
- ARVCF (armadillo repeat gene deleted in velocardiofacial syndrome)
- LPP (LIM domain containing preferred translocation partner in lipoma)
- DLG2 (discs large MAGUK scaffold protein 2)
- EPB41L3 (erythrocyte membrane protein band 4.1 like 3)
- PARD3B (par-3 family cell polarity regulator beta)
- CDH17 (cadherin 17)
- PKP2 (plakophilin 2)
- DPEP1 (dipeptidase 1)
- ADD1 (adducin 1)
- CTNNA1 (catenin alpha 1)
- CLDN19 (claudin 19)
- CASK (calcium/calmodulin dependent serine protein kinase)
- SLCO4A1 (solute carrier organic anion transporter family member 4A1)
- CDH3 (cadherin 3)
- SCRIB (scribble planar cell polarity protein)
- TJP3 (tight junction protein 3)
- LNX1 (ligand of numb-protein X 1)
- MYO10 (myosin X)
- TJP2 (tight junction protein 2)
- DLG5 (discs large MAGUK scaffold protein 5)
- MARVELD2 (MARVEL domain containing 2)
- AMOTL2 (angiomotin like 2)
- EPB41L2 (erythrocyte membrane protein band 4.1 like 2)
- MFAP3L (microfibrillar associated protein 3 like)
- SLIT3 (slit guidance ligand 3)
- MLKL (mixed lineage kinase domain like pseudokinase)
- FBLIM1 (filamin binding LIM protein 1)
- KDR (kinase insert domain receptor)
- SLC2A12 (solute carrier family 2 member 12)
- PKP4 (plakophilin 4)
- CCDC85C (coiled-coil domain containing 85C)
- CHRM3 (cholinergic receptor muscarinic 3)
- HMCN1 (hemicentin 1)
- TSTD1 (thiosulfate sulfurtransferase like domain containing 1)
- CTNNB1 (catenin beta 1)
- CLDN2 (claudin 2)
- PCDH7 (protocadherin 7)
- NHS (NHS actin remodeling regulator)
- A0A8V0ZSH6
- CLDN11 (claudin 11)
- FERMT1 (fermitin family member 1)
- PARD6A (par-6 partitioning defective 6 homolog alpha (C. elegans))
- SMAGP (small cell adhesion glycoprotein)
- FERMT2 (fermitin family member 2)
- KCNA1 (potassium voltage-gated channel subfamily A member 1)
- CHRM5 (cholinergic receptor muscarinic 5)
- CRB2 (crumbs 2, cell polarity complex component)
- DSP (desmoplakin)
- SLC9A2 (solute carrier family 9 member A2)
- NHSL3 (NHS like 3)
- AMOT (angiomotin)
- CGN (cingulin)
- DLG1 (discs large MAGUK scaffold protein 1)
- VASP (vasodilator-stimulated phosphoprotein)
- LIMK1 (LIM domain kinase 1)
- AQP4 (aquaporin 4)
- TP53BP2 (tumor protein p53 binding protein 2)
- DSG2 (desmoglein 2)
- JCAD (junctional cadherin 5 associated)
- P2RX4 (purinergic receptor P2X 4)
- PTPRK (protein tyrosine phosphatase, receptor type K)
- ABCC1 (ATP binding cassette subfamily C member 1)
- ERBIN (erbb2 interacting protein)
- CHRM4 (cholinergic receptor muscarinic 4)
- PTK2B (protein tyrosine kinase 2 beta)
- DMD (dystrophin)
- MYO7A (myosin VIIA)
- DTNA (dystrobrevin alpha)
- CDH2 (cadherin 2)
- PATJ (PATJ, crumbs cell polarity complex component)

Genes annotated directly: is active in, IBA | located in, IEA (4):
ARHGAP21, KDF1, P2RX6, PTPRR

Genes annotated directly: is active in, IBA (12):
PTPN5, SPTBN5, LOC121109863, ACTN2, SPTBN1, ACTN4, SPTAN1, SPTBN2, PTPN7, SPTB, ACTN1, LOC421441

Identifier: GO:0030054
Parent terms: is a cellular anatomical structure
Child terms with annotated genes: synapse (983); anchoring junction (481)
